Organism: Homo sapiens
Source: Alliance of Genome Resources disease annotations
Evidence codes: IAGP association of genotype and phenotype

Associated genes (1):
- ALX4 (ALX homeobox 4): implicated, IAGP

Disease: frontonasal dysplasia 2
A frontonasal dysplasia that has material basis in homozygous mutation in the ALX4 gene on chromosome 11p11.
Identifier: DOID:0081046
Synonyms: FND2; FRONTONASAL DYSPLASIA WITH ALOPECIA AND GENITAL ANOMALY
Parent terms: is a autosomal recessive disease; is a frontonasal dysplasia; is a cryptorchidism; is a craniosynostosis; is a Hypertelorism; is a alopecia
